fat-soluble vitamin catabolic process
Homo sapiens, Harmonizome dataset GO Biological Process Annotations 2025

The chemical reactions and pathways resulting in the breakdown of any of a diverse group of vitamins that are soluble in organic solvents and relatively insoluble in water. (Gene Ontology, GO_0042363)

Link: http://amigo.geneontology.org/amigo/term/GO:0042363
Set type: biological process
Association: gene-biological process associations from curated gene annotations
Measurement: association by literature curation

Genes (10):
- CYP24A1 (cytochrome P450 family 24 subfamily A member 1)
- CYP26A1 (cytochrome P450 family 26 subfamily A member 1)
- CYP26B1 (cytochrome P450 family 26 subfamily B member 1)
- CYP26C1 (cytochrome P450 family 26 subfamily C member 1)
- CYP27B1 (cytochrome P450 family 27 subfamily B member 1)
- CYP2W1 (cytochrome P450 family 2 subfamily W member 1)
- CYP3A4 (cytochrome P450 family 3 subfamily A member 4)
- CYP4F11 (cytochrome P450 family 4 subfamily F member 11)
- CYP4F2 (cytochrome P450 family 4 subfamily F member 2)
- FGF23 (fibroblast growth factor 23)
